# face morphogenesis

Organism: Homo sapiens
Source: Gene Ontology annotations
Aspect: biological process
Evidence codes: IBA biological aspect of ancestor; IC inferred by curator; IEA electronic annotation; IMP mutant phenotype; ISS sequence or structural similarity; TAS traceable author statement

The process in which the anatomical structures of the face are generated and organized. The face is the ventral division of the head.

Genes annotated directly (14):
- STRA6 (signaling receptor and transporter of retinol STRA6): involved in, IMP PMID:17273977
- CLDN5 (claudin 5): involved in, TAS PMID:9192844
- RRAS (RAS related): involved in, IMP PMID:24705357
- ANKRD11 (ankyrin repeat domain 11): acts upstream of or within, IMP PMID:21782149
- TBX1 (T-box transcription factor 1): involved in, ISS
- SKI (SKI proto-oncogene): involved in, ISS
- MSX1 (msh homeobox 1): involved in, IMP PMID:10742093; IMP PMID:11332647; IMP PMID:12651933; IEA
- NIPBL (NIPBL cohesin loading factor): involved in, IMP PMID:15146186; IMP PMID:19242925
- CRISPLD1 (cysteine rich secretory protein LCCL domain containing 1): involved in, IMP PMID:21254358; IEA
- PTPN11 (protein tyrosine phosphatase non-receptor type 11): involved in, IMP PMID:11704759
- MYH3 (myosin heavy chain 3): involved in, IC (occurs in embryo; part of embryo development) PMID:16642020
- CRISPLD2 (cysteine rich secretory protein LCCL domain containing 2): involved in, IMP PMID:21254358; IBA; IEA
- TGFB3 (transforming growth factor beta 3): involved in, IMP PMID:12651933
- RAB3GAP1 (RAB3 GTPase activating protein catalytic subunit 1): involved in, IMP PMID:20512159

Genes annotated directly: involved in, IEA (4):
EP300, PRICKLE1, TGFB1, TGFB2

Identifier: GO:0060325
Parent terms: is a anatomical structure morphogenesis; part of head morphogenesis; part of face development
